# Breast Cancer_Mammary gland_GSE2528

Organism: Homo sapiens
Source: Harmonizome dataset GEO Signatures of Differentially Expressed Genes for Diseases
Set type: disease perturbation
Association: gene-disease associations by differential expression of gene following disease perturbation
Measurement: gene expression by microarray

Increased expression (300):
BAG2, SERP1, RAB18, ACSL4, PTDSS1, DAP, PELI1, TSPAN8, RHOA, VBP1, ACTN4, ETV1, ESD, SLC66A2, TFAP2A, CDK2AP1, WSB2, OSTC, MYDGF, CD9, NEDD1, LAMTOR2, CAST, MRPL44, CLCN4,
EZR, TMEM121B, RIC8A, FNDC3A, VTA1, PERP, DSC2, TBC1D23, UBXN4, PUF60, PRADC1, ZDHHC5, HAT1, SLC9A8, ALDOC, ATP6V1A, PRELID1, SOCS2, CLDN7, ORMDL2, PAPSS1, CAMK2N2, RCN2, EFS, GPN3,
DCUN1D5, UFC1, EPCAM, CRELD2, XBP1, CHMP3, GOLPH3, NDFIP1, SRP19, FXYD3, IGBP1, UNC119B, CASP3, PRC1, EXOC7, SACK1H, RNASEH2B, TMED7, DTNB, BIRC5, TUFT1, F11R, HAX1, KCNN4, DIAPH3,
PGK1, AP2M1, ARL1, TM9SF1, WWC1, ERCC2, IER2, MLH1, TPD52L1, CDC42SE1, GTF2H1, IKBKG, FUBP1, TPD52, PRKAB1, GNPNAT1, FOLR1, SLC29A1, PSMD12, MED20, ITGB1, RHOD, SERF2, LIMS1, DHX9,
ZFAND5, PDCD6, DLL1, GTF2E2, ATP5IF1, PDIA4, GANAB, IER3, CNPY2, ENTPD7, IARS1, CDC37, FYRD1, CXXC1, E2F5, SRSF9, PAIP2, PEX11B, TIMM17A, F2RL1, PSMA1, RPA1, SNW1, ARL6, ATXN7L3,
MINPP1, ETNK1, CLDN1, SPECC1, TM2D3, COL11A1, CD81, SRSF1, RETREG1, RNF149, CENPBD1P, HSPA4, B9D1, TOM1L1, LIG3, SUGT1, POLR2E, BTD, WWP2, RAB3IP, SLC16A2, SPCS2, TAMALIN, C11orf58, CRYBG1,
HNRNPA2B1, ZC3H11A, FEN1, PTK2B, TFAP2C, SMAGP, EMG1, CHCHD5, ARF4, SAMD10, GLO1, FBXW2, ATP6V1E1, FRRS1, AMOT, SNX1, POMT1, SPINT1, RCC1, TGS1, BAK1, RHOC, CCT5, CYB561, CHMP2B,
NR2C1, ARHGEF5, RAB14, SLC67A1, TMPO, ZFYVE19, AASS, RNF167, LITAF, MBTD1, COPS6, LBP, CINP, C6orf62, ERO1A, TAPBP, CAPN9, AGPAT1, PSMB5, AOPEP, NUDT1, SMYD5, CDK8, DDX3X, HSPA5,
TRIM11, FUT8, RABEP1, TCEAL9, STXBP2, ETV4, ACOT8, B4GALT6, RASA1, SPRYD4, CLDN3, EML5, CCND1, ZFYVE16, ANKH, JPT1, GLOD4, CDC25C, METTL8, JKAMP, RSU1, SND1, NTAN1, PKM, ATP6AP2,
INPPL1, NPNT, CNOT4, ORMDL1, TLE1, CTNND1, DHODH, HDLBP, ID2, ST3GAL5, ZNF878, GNA13, CIAO2A, TMX1, SPTLC2, STX7, TCIRG1, TTC3, TFCP2, TRIB3, DDX47, GNAQ, ALG5, CSTF2, FAM114A2,
UTP3, PTPN2, PLD3, BABAM1, OCIAD1, PTGR1, SEC62, CRADD, ABCF3, RAB11A, ANKRD49, DCPS, RPL7L1, SEC11C, PDLIM1, CDK1, PDCD2L, CIP2A, MTPN, DSG2, GALNT11, MAP3K3, RXRA, MPG, XRCC6,
KDELR1, CNN3, C1orf174, EMID1, MYO6, CTNNB1, TRIM37, CTBP2, ANXA4, COL9A1, RAB10, EMC3, CSNK1D, BIK, TMED10, SLC7A7, MAT2B, MOB1B, IRF2BP1, ZFP62, ANKRD17, SSR2, PRKCD, ARPC5, DHRSX

Decreased expression (300):
MOCS2, CCND3, BNIP2, ATP1B3, DDT, PNPLA2, GSTZ1, CRAT, ZWINT, CDO1, GPD1, RETSAT, ADIPOR2, HMGCL, PGM1, MYO1C, HADHB, ELOVL6, NDUFS2, GNAI1, DNAJC15, RAMP2, NDUFB5, RNF181, CSDE1,
UQCRQ, CES1, RASA3, NOS3, HSD11B1, GSN, SOX18, SPOCK2, LPL, LAMP1, GREM2, NDUFB9, MRPS17, HERC1, CDKN2C, VEGFB, G6PD, KCTD20, RAF1, SLC27A1, MFNG, CSF1R, CAVIN1, DERL1, AKR1B1,
SUCLG1, PROCR, ISCA2, NRP1, NDUFA8, MCCC1, IVD, CS, GIMAP4, ID3, GYG1, DPP8, GAS1, ZNF467, TEK, COMT, CMBL, B3GALT2, LRRC58, FLII, EPHX2, HADH, SDHB, PTPN9, ACO2,
ALAD, PLIN4, OSBPL11, APBB1IP, NDUFS1, FBXO45, CYB5B, NPC2, DLD, CYP2E1, TP63, KLF10, ECHS1, TMEM43, FAP, TYSND1, LMO2, LTBP4, CLMB, SEC61A2, C6orf89, PPP2R5A, HSPA9, PTPRB, MCAM,
PGAM2, TCF4, SLC25A28, SLC25A4, PHKA2, PSME4, TMEM245, EBF3, BSCL2, FMO1, QKI, NNMT, SDR42E1, PRNP, AK2, IL1R1, RRAGC, ENG, PXMP2, PEX6, SPARC, LSM1, PFKFB1, VAMP5, ENPEP,
ENO3, SNCG, TALDO1, SGF29, BCKDHB, LRP1, SLC25A20, COX6A1, NDUFS3, STUB1, MRPL38, CHPT1, GPX3, ST6GALNAC5, MARCHF6, GPAM, FABP4, ACAA1, EXTL3, USP5, SUCLA2, PNKP, IGFBP6, HSPA14, RNASE4,
TNIP1, SLC22A4, PDHB, CLPP, STK10, ACLY, NDUFV1, ECE1, UBAP1, RXRG, COX17, PDHA1, MRPL16, BROX, HTRA1, HIBCH, MRPL4, OGDH, RBP4, SLC1A5, CEL, TXNRD2, TMEM205, PNKD, SDHD,
KRT17, DNAJA3, C9orf72, CA3, GBE1, PID1, DGUOK, TNNI2, ANXA5, UCP1, FBXW4, FDFT1, SEM1, UBE2B, PIK3R6, TIMP3, JCHAIN, SVIL, TPST1, MMUT, HMGCS1, ECI1, ACVR2A, GRK5, RAD23B,
MAST3, NET1, TWIST1, MAT2A, NCBP1, COL13A1, ALAS1, KCTD17, PMP22, VCAM1, FAM107B, UNC119, PCID2, DHRS7, DYM, TKT, BLCAP, GHR, CHCHD10, COQ5, PHYH, ANAPC5, GTF2A1, COL6A1, CASQ1,
INTS4, KANK3, DECR1, TAP2, DPYSL3, ECH1, CDCA7, ACAA2, RSPO1, ADH1C, PAM16, FSCN1, NDUFV3, NDUFS6, PSEN2, FST, SDHA, CEBPA, NPR3, NCKAP1, AGPAT3, VWF, NAV2, POR, GJA3,
MGLL, NDUFA7, RFX2, PTPRM, PPP2R1B, COPS8, TRAK1, ALDH1A1, PTOV1, PHLPP1, FASN, NID1, PRPS1, THRSP, LAMA2, CDH5, NAP1L1, TTC7B, COX7A1, C11orf42, CDAN1, STRN4, MYLK, ACSL1, CCDC12,
SOWAHC, UCP3, FZD4, BTRC, STX4, CD34, STAB1, RNF19B, TMEM134, UQCRB, PAK1IP1, ELMOD3, MAPK14, ATP5F1A, FHL1, C8orf33, CFH, OGN, APIP, ANKFY1, CD47, EIF3D, COL18A1, RPS6KA4, CHCHD7

Study: GSE2528
Link: http://www.ncbi.nlm.nih.gov/geo/query/acc.cgi?acc=GSE2528
